# Proteasome subunits (PSM)

Organism: Drosophila melanogaster
Source: FlyBase gene groups

Proteasome regulatory particle subunits (PSM19S) (25):
Rpn1, Rpn10, Rpn11, Rpn12, Rpn12R, Rpn13, Rpn13R, Rpn2, Rpn3, Rpn5, Rpn6, Rpn7, Rpn8, Rpn9, Rpt1, Rpt2, Rpt3, Rpt3R, Rpt4, Rpt4R, Rpt5, Rpt6, Rpt6R, Uch-L5, Uch-L5R

Proteasome core subunits (PSM20S) (25):
Prosalpha1, Prosbeta7, Prosalpha3, Prosalpha6, Prosbeta5, Prosalpha4, Prosalpha7, Prosalpha4T1, Prosbeta4R2, Prosbeta1, Prosbeta3, Prosalpha1R, Prosbeta4, Prosbeta4R1, Prosalpha6T, Prosbeta2R2, Prosbeta5R1, Prosalpha3T, Prosbeta6, Prosalpha4T2, Prosbeta5R2, Prosalpha2, Prosbeta2, Prosbeta2R1, Prosalpha5

Identifier: FBgg0000208
Parent terms: subgroup of Proteasome groups (PSM-G)
Child terms with annotated genes: Proteasome regulatory particle subunits (PSM19S) (25); Proteasome core subunits (PSM20S) (25)
